GO term: L-alanine:glyoxylate transaminase activity
Species: Caenorhabditis elegans
Database: Gene Ontology annotations
Description: Catalysis of the reaction: L-alanine + glyoxylate = pyruvate + glycine.
Identifier: GO:0008453
Synonyms: alanine-glyoxylate aminotransferase activity; alanine-glyoxylate transaminase activity
Parent terms: is a L-alanine:oxo-acid transaminase activity
Aspect: molecular function
Evidence codes: IBA biological aspect of ancestor; IDA direct assay; IEA electronic annotation

Genes annotated directly (2):
- agxt-1 (Alanine--glyoxylate aminotransferase): enables, IDA PMID:27179589; IEA; IBA
- T09B4.8 (Alanine--glyoxylate aminotransferase 2, mitochondrial): enables, IEA; IBA
